trifluoperazine
Homo sapiens, DrugCentral

Targets (26):
- ABCB1 (ATP binding cassette subfamily B member 1): pKi 5.19; transporter
- ADRA1A (adrenoceptor alpha 1A): pKi 7.62; gpcr
- ADRA2A (adrenoceptor alpha 2A): pKi 6.185; gpcr
- ADRA2B (adrenoceptor alpha 2B): pKi 6.786; gpcr
- ADRA2C (adrenoceptor alpha 2C): pKi 6.407; gpcr
- CALM1 (calmodulin 1): pKd 6; cytosolic other
- CALM2 (calmodulin 2): pKd 6; cytosolic other
- CALM3 (calmodulin 3): pKd 6; cytosolic other
- CHRM3 (cholinergic receptor muscarinic 3): pKi 6; gpcr
- DRD2 (dopamine receptor D2): antagonist; mechanism of action; pKi 8.841; gpcr
- DRD3 (dopamine receptor D3): antagonist; pKi 9.251; gpcr
- DRD4 (dopamine receptor D4): antagonist; pKi 7.377; gpcr
- EBP (EBP cholestenol delta-isomerase): pKi 8.1; enzyme
- EBPL (EBP like): pKi 8.41; enzyme
- HRH1 (histamine receptor H1): antagonist; pKi 7.2; gpcr
- HTR1A (5-hydroxytryptamine receptor 1A): pKi 6.022; gpcr
- HTR2A (5-hydroxytryptamine receptor 2A): antagonist; pKi 7.9; gpcr
- HTR2C (5-hydroxytryptamine receptor 2C): antagonist; pKi 6.4; gpcr
- HTR6 (5-hydroxytryptamine receptor 6): pKi 6.849; gpcr
- HTR7 (5-hydroxytryptamine receptor 7): pKi 6.536; gpcr
- KCNH2 (potassium voltage-gated channel subfamily H member 2): pKi 5.292; ion channel
- PRKDC (protein kinase, DNA-activated, catalytic subunit): pIC50 4; kinase
- SCN1A (sodium voltage-gated channel alpha subunit 1): pIC50 5.3; ion channel
- SCN2A (sodium voltage-gated channel alpha subunit 2): pIC50 5.3; ion channel
- SCN3A (sodium voltage-gated channel alpha subunit 3): pIC50 5.3; ion channel
- SIGMAR1 (sigma receptor chaperone 1): pKi 7.82; membrane receptor
